MP:0011204 abnormal visceral yolk sac blood island morphology
Mus musculus, Enrichr library MGI Mammalian Phenotype 2017

Set type: genes associated with a phenotype

Genes (15):
Chm, Crb2, Cripto, Eng, Fbxw7as1, Flt1, Furin, Hus1, Npm1, Rapgef2, Rnf7, Tnrc6a, Vegfa, Zfat, Zfp36l1
